Compound: CHEMBL1076612
Species: Homo sapiens
Database: DSigDB
Evidence: ChEMBL activity

Targets (1):
- AGTR1 (angiotensin II receptor type 1)
